Kinase: BRSK2 (BR serine/threonine kinase 2)
Organism: Homo sapiens
Source: PTMsigDB
Category: kinase substrate sites from in vitro kinase-to-phosphosite screens

Substrates and sites (23):
- APEH (acylaminoacyl-peptide hydrolase): S187
- ARHGAP21 (Rho GTPase activating protein 21): S474; S476
- BORCS7 (BLOC-1 related complex subunit 7): S45
- BRSK2 (BR serine/threonine kinase 2): S322; S333; S452; S453; S307; S363; S367; T329
- CAMSAP2 (calmodulin regulated spectrin associated protein family member 2): S1286; S437
- CDC42EP1 (CDC42 effector protein 1): S192
- CLNS1A (chloride nucleotide-sensitive channel 1A): S198
- EEF1D (eukaryotic translation elongation factor 1 delta): S162
- EIF4B (eukaryotic translation initiation factor 4B): S131
- HERC1 (HECT and RLD domain containing E3 ubiquitin protein ligase family member 1): S1514
- HNRNPH1 (heterogeneous nuclear ribonucleoprotein H1): S23
- KSR1 (kinase suppressor of ras 1): S269
- LIMD1 (LIM domain containing 1): S316
- LMO7 (LIM domain 7): S1176
- MAP7D1 (MAP7 domain containing 1): S329
- NDRG3 (NDRG family member 3): T240
- PPP1R12A (protein phosphatase 1 regulatory subunit 12A): S445
- PPP1R13L (protein phosphatase 1 regulatory subunit 13 like): S102
- PPP2R5A (protein phosphatase 2 regulatory subunit B'alpha): S472
- PROSER2 (proline and serine rich 2): S41
- RBMX (RNA binding motif protein X-linked): S317
- TNS1 (tensin 1): S621
- TUBB (tubulin beta class I): S40
